Organism: Homo sapiens
Source: GenCC gene-disease validity submissions

Genes (4):
- TNPO3 (transportin 3): definitive (autosomal dominant, ClinGen) PMID:11517331 PMID:23543484
- DNAJB6 (DnaJ heat shock protein family (Hsp40) member B6): definitive (autosomal dominant, ClinGen) PMID:22334415 PMID:22366786
- HNRNPDL (heterogeneous nuclear ribonucleoprotein D like): definitive (autosomal dominant, ClinGen) PMID:24647604 PMID:30604053
- CAPN3 (calpain 3): definitive (autosomal dominant, ClinGen) PMID:9521867 PMID:9777948

Disease: muscular dystrophy, limb-girdle, autosomal dominant
Identifier: MONDO:0015151
